Organism: Rattus norvegicus
Source: miEAA, GO Annotations indirect mature

microRNAs (5):
rno-miR-342-3p rno-miR-30e-5p rno-miR-290 rno-miR-9a-3p rno-miR-150-5p

microRNA set: positive regulation of potassium ion transport (GO:0043268)
